POU5F1 (OCT4), SOX2, NANOG Repress Genes Related To Differentiation R-HSA-2892245
Homo sapiens, Enrichr library Reactome 2022

Set type: genes taking part in a curated pathway
Resource: https://reactome.org/download-data

Genes (9):
- CDX2 (caudal type homeobox 2)
- HHEX (hematopoietically expressed homeobox)
- SOX2 (SRY-box transcription factor 2)
- EOMES (eomesodermin)
- GATA6 (GATA binding protein 6)
- DKK1 (dickkopf Wnt signaling pathway inhibitor 1)
- NANOG (Nanog homeobox)
- GSC (goosecoid homeobox)
- TSC22D1 (TSC22 domain family member 1)
